prostaglandin F receptor activity
Xenopus laevis, Gene Ontology annotations

Combining with prostaglandin F (PGF (2-alpha)) to initiate a change in cell activity.

Identifier: GO:0004958
Synonyms: PGF(2-alpha) receptor activity
Parent terms: is a prostaglandin receptor activity
Aspect: molecular function
Evidence codes: IEA electronic annotation

Genes annotated directly (1):
- ptgfr.S (prostaglandin F receptor (FP) S homeolog): enables, IEA
